Transcription factor: USF1 (upstream transcription factor 1)
Species: Homo sapiens
Database: ChEA3 tissue library, heart
Content: genes co-expressed with the factor in samples of this tissue

Co-expressed genes (300):
FASTKD4, BIN3, METTL25B, BOLA1, TOR2A, WBP1, ABCF3, MRPL27, DDX39B, PSME2, ZNF628, ATRAID, B9D1, PPFIA3, SUGP1, SNX17, QRICH1, BRD2, CDPF1, C12orf57, IP6K2, ELP5, ZBTB17, MRPL55, MRPL2,
ZNF263, ID1, ZNF821, LAMTOR4, ANAPC15, ZNRD2, ZGPAT, SPPL2B, SEPTIN1, DDAH2, CARS2, LNP1, DNAJB12, PEX39, MEPCE, H2AC25, NOSIP, MUS81, MRPS28, PMS2P1, POLR2G, TMEM86B, ATG13, TIMM44, BABAM1,
SEMA4A, PIH1D1, CYB5D2, VRK3, PUS1, ANKRD34A, RANBP1, POP4, PFDN6, RETREG3, PPP1R3G, SMIM11B, IFT43, GCDH, LPXN, NEK8, ZNF691, PEX2, ARIH2OS, MAGED4, AVPI1, ZNF547, THAP4, COX7C, IL32,
BRAT1, AC004980.7, DBP, MAD1L1, PMS2P7, CCDC142, PDCD7, OXSM, ATP5MK, COMMD9, NAP1L5, NDUFS7, ZNF599, SLU7, CHUK, PRCC, TMEM187, MTHFR, HELZ2, ING4, RNF43, JMJD7, PPP1CA, SF3B5, CDKN2C,
CTD-2554C21.1, C17orf67, CDC42SE1, ZC2HC1C, UST, SNRPC, C2CD4B, H2BC6, HMGN1P14, ADRB2, U2AF1L4, SLC9B1, CSKMT, ITGB1BP2, CCDC85B, H2BC15, LRRC24, NECAP1, TAF6L, GBP1P1, RP11-864I4.1, RFESD, PTGES3L-AARSD1, H2BC21, CTC-454I21.3,
ZNF324B, MTERF2, PHF5A, ELP6, EIF4A2, CCS, OXLD1, ST20-MTHFS, MRFAP1, PMS2CL, ICAM2, RNF181, PPM1N, CMB9-22P13.1, COA3, SNHG33, EIF1AX, NAGA, MINDY4, RP11-478C6.1, COG8, MTND5P12, SAP30, LEKR1, BOLA2B,
CLDND2, SCUBE2, ZBED8, PROCA1, ETV2, DNAJC17, RP11-618P17.4, PCNX2, ABCB5, ZBTB48, AC104389.1, CCDC127, TYK2, NDUFA2, RASD1, GDF9, RPL7P9, SPIDR, MARCHF3, CCDC134, IHO1, C19orf81, H3C10, H2BC8, RETN,
TTC33, LYL1, DAZAP2, PHB2, PMS2P2, P4HTM, C2, YY1AP1, SFXN5, DUSP15, SDR42E2, CTD-2006C1.13, MIEF2, FIZ1, P2RY13, KRT10-AS1, EIF3G, NAA38, UFSP1, EBP, MISP, C18orf32, AJM1, CDK9, KLHDC2,
ACTL10, CCNB3, UBALD1, RANBP3, RBMX, H4C16, GPANK1, H4C15, AHSP, PSMC3, UBAP2, PANK4, EIF2B5, AC004386.4, SSR4P1, TNFSF9, SCRT1, CSTF2T, ZSCAN23, RP11-540D14.8, TRO, TAF11, PITHD1, PAOX, ID2,
AD000671.6, PPP1R37, TPRN, SETP5, SWI5, IRF9, RP11-154D6.2, TMEM179B, RMND5B, ZFAND1, USE1, SCAND1, CTBP1, NOP58, FAM110B, BORCS6, SLC16A14, KLHL35, THAP11, IP6K1, SEC24C, H4C9, RPL27, MRPS14, CCDC9,
CHST5, CDNF, DHPS, RP11-701H24.9, RP11-475E11.9, ARHGEF40, MVB12A, TUBA5P, EAPP, IFT57, CHKB, SERTAD3, AGTR2, COG4, SIRT6, SGTA, ATG4B, RP11-43P5.1, F10, HBEGF, ZNF784, ZNHIT1, TAF1L, METTL14, GALT,
FPGS, SEPTIN7P9, RNF25, SLC25A19, TENT4A, MFSD8, PMPCA, CHST8, MRPS18A, GPKOW, RP11-578F21.6, JAM3, ZNF830, NUDT13, TSSC4, HYAL3, MTHFD2P1, RPL7AP64, SRP68, RECQL5, RP11-196G11.1, TBC1D22A, RANGRF, CCT6B, IL23A
